Organism: Danio rerio
Source: FishEnrichr library GO Cellular Component 2018
Set type: genes annotated to a Gene Ontology cellular component

Genes (28):
recql4 wrn cdk13 recql brd4 trip13 msh5 nipblb esco2 llph timeless cdc14b thoc5 sirt2 hormad1 fancd2 uvssa blm msh4 spo11 msh2 recql5 pum3 ncapg cdk9
cdk12 tmpoa nipbla

Set: chromosome (GO:0005694)
